# NAA20

Organism: Homo sapiens
Source: miEAA, NPInter mature

microRNAs (33):
- hsa-miR-1246
- hsa-miR-1255a
- hsa-miR-1255b-5p
- hsa-miR-125a-3p
- hsa-miR-1272
- hsa-miR-1279
- hsa-miR-1322
- hsa-miR-142-3p
- hsa-miR-1915-3p
- hsa-miR-1972
- hsa-miR-219a-1-3p
- hsa-miR-224-3p
- hsa-miR-3134
- hsa-miR-331-3p
- hsa-miR-346
- hsa-miR-4458
- hsa-miR-4500
- hsa-miR-496
- hsa-miR-497-3p
- hsa-miR-513a-3p
- hsa-miR-518d-3p
- hsa-miR-518e-3p
- hsa-miR-518f-3p
- hsa-miR-519a-3p
- hsa-miR-519b-3p
- hsa-miR-519c-3p
- hsa-miR-520c-3p
- hsa-miR-522-3p
- hsa-miR-523-3p
- hsa-miR-526a-5p
- hsa-miR-548b-3p
- hsa-miR-587
- hsa-miR-98-5p
